Usher Syndrome, Type ID/F
Homo sapiens, Rat Genome Database disease ontology annotations

Identifier: DOID:9006896
Synonyms: Usher Syndrome, Type 1D/F; Usher Syndrome, Type ID/F, Digenic
Parent terms: is a Usher syndrome type 1D; is a Usher syndrome type 1F
Evidence codes: IAGP association of genotype and phenotype

Genes annotated directly (1):
- PCDH15 (protocadherin related 15): IAGP from ClinVar PMID:15537665
